Organism: Rattus norvegicus
Source: Gene Ontology annotations
Aspect: biological process
Evidence codes: ISO sequence orthology; ISS sequence or structural similarity

Genes annotated directly (3):
- Cd81 (Cd81 molecule): involved in, ISS; ISO
- Lgals5 (galectin 5): involved in, ISO
- RT1-DMb (RT1 class II, locus DMb): involved in, ISO

GO term: positive regulation of T cell activation via T cell receptor contact with antigen bound to MHC molecule on antigen presenting cell
Any process that activates or increases the frequency, rate or extent of T cell activation via T cell receptor contact with antigen bound to MHC molecule on antigen presenting cell.
Identifier: GO:2001190
Synonyms: positive regulation of T lymphocyte activation via T cell receptor contact with antigen bound to MHC molecule on antigen presenting cell; positive regulation of T-cell activation via T cell receptor contact with antigen bound to MHC molecule on antigen presenting cell; positive regulation of T-lymphocyte activation via T cell receptor contact with antigen bound to MHC molecule on antigen presenting cell
Parent terms: is a positive regulation of immune effector process; is a positive regulation of immune response; is a positive regulation of T cell activation; is a regulation of T cell activation via T cell receptor contact with antigen bound to MHC molecule on antigen presenting cell
Regulates: positively regulates T cell activation via T cell receptor contact with antigen bound to MHC molecule on antigen presenting cell
